Organism: Homo sapiens
Source: MSigDB 2026.2.Hs, Human Phenotype Ontology

Members (14):
SLC31A1, ATP7B, SLC33A1, ATP6V0A2, ATP6AP1, FTH1, SCO2, COG2, VMA12, CP, ATP7A, AP1B1, AFG2A, AP1S1

Set: HP_ABNORMAL_CIRCULATING_COPPER_CONCENTRATION
Abnormal circulating copper concentration. Any deviation from the normal concentration of copper cation in the blood circulation. []
Exact source: HP:0010836
